Organism: Caenorhabditis elegans
Source: WormBase anatomy annotations

Genes expressed here (47):
- acr-5 (Acetylcholine receptor subunit alpha-type acr-5): WBPaper00060815
- ahr-1 (Aryl hydrocarbon receptor protein 1): WBPaper00013450 | enriched, WBPaper00061340; WBPaper00065841
- ast-1 (Transcription factor ast-1): WBPaper00027206 | enriched, WBPaper00061340; WBPaper00065841
- C15C8.4 (Alpha-2-macroglobulin RAP C-terminal domain-containing protein): WBPaper00044287; WBPaper00060815
- cam-1 (Tyrosine-protein kinase receptor cam-1): WBPaper00003851
- ceh-30 (Homeobox protein ceh-30): WBPaper00060123 | enriched, WBPaper00061340
- ceh-48 (One cut domain family member): WBPaper00060123 | enriched, WBPaper00065841
- che-7 (Innexin): WBPaper00034741
- cho-1 (High-affinity choline transporter 1): WBPaper00049020; WBPaper00060815 | enriched, WBPaper00065841
- dgn-1 (Dystroglycan 1): WBPaper00040693 | enriched, WBPaper00061340
- dop-1 (Dopamine receptor 1): WBPaper00006180
- eat-20 (Abnormal pharyngeal pumping eat-20): WBPaper00003907
- egl-2 (Potassium voltage-gated channel protein eag): WBPaper00003771 | enriched, WBPaper00061340
- egl-36 (Potassium voltage-gated channel protein egl-36): WBPaper00002851
- exc-7 (RRM domain-containing protein): WBPaper00058767
- flp-34 (FMRF-Like Peptide): WBPaper00059878 | enriched, WBPaper00065841
- flp-8 (FMRF-Like Peptide): uncertain, WBPaper00060815
- gcy-35 (Guanylate cyclase domain-containing protein;Soluble guanylate cyclase gcy-35): WBPaper00024211; WBPaper00024217; WBPaper00060815 | enriched, WBPaper00061340; WBPaper00065841
- gpa-10 (Guanine nucleotide-binding protein alpha-10 subunit): WBPaper00003465 | enriched, WBPaper00065841
- hecw-1 (E3 ubiquitin-protein ligase hecw-1): enriched, WBPaper00065841 | uncertain, WBPaper00044287
- inx-3 (Innexin-3): WBPaper00034741
- inx-7 (Innexin;Innexin-7): WBPaper00034741
- lad-2 (Ig-like domain-containing protein;Neuroglian): WBPaper00031430; WBPaper00060815 | enriched, WBPaper00061340; WBPaper00065841
- lgc-55 (Ligand-Gated ion Channel): WBPaper00033406
- lim-4 (LIM/homeobox protein lim-4): WBPaper00060815
- lin-41 (Protein lin-41): WBPaper00061922
- mec-1 (BPTI/Kunitz inhibitor domain-containing protein;CRE-MEC-1 protein;Papilin): WBPaper00024622 | enriched, WBPaper00061340; WBPaper00065841
- mec-7 (Tubulin beta-1 chain): enriched, WBPaper00061340; WBPaper00065841 | uncertain, WBPaper00001570
- mpz-1 (PDZ domain-containing protein): WBPaper00028370
- npr-10 (G-protein coupled receptors family 1 profile domain-containing protein): WBPaper00061871
- odr-2 (Homolog of Odr-2 (Two);Protein quiver;Protein sleepless): WBPaper00004498
- poml-1 (PON (paraoxonase) and MEC-6 Like): WBPaper00049330 | enriched, WBPaper00061340
- pxf-1 (Rap guanine nucleotide exchange factor;Rap guanine nucleotide exchange factor 2): WBPaper00024891
- ser-2 (G-protein coupled receptors family 1 profile domain-containing protein;Tyramine receptor Ser-2): WBPaper00006180; WBPaper00024620; WBPaper00033406; 1 more | enriched, WBPaper00061340; WBPaper00065841
- sng-1 (Synaptogyrin homolog 1): WBPaper00039786
- srg-31 (Serpentine receptor class gamma-31): WBPaper00053510
- srm-1 (Serpentine Receptor, class M): WBPaper00053510
- syg-2 (Nephrin;Synaptogenesis protein syg-2): WBPaper00033047
- tol-1 (TIR domain-containing protein): WBPaper00004692 | enriched, WBPaper00061340
- unc-103 (Cyclic nucleotide-binding domain-containing protein;Potassium voltage-gated channel unc-103): WBPaper00005799
- unc-17 (Vesicular acetylcholine transporter unc-17): WBPaper00049020
- unc-32 (V-type proton ATPase 116 kDa subunit a 1): WBPaper00004601
- unc-36 (Voltage-dependent calcium channel unc-36): WBPaper00027747
- unc-47 (Vesicular GABA transporter): WBPaper00050266 | enriched, WBPaper00065841
- unc-53 (Adapter protein unc-53;Calponin-homology (CH) domain-containing protein): WBPaper00005353
- unc-73 (CRAL-TRIO domain-containing protein;DH domain-containing protein;Rho guanine nucleotide exchange factor 26;Triple functional domain protein): WBPaper00026785
- unc-86 (Transcription factor unc-86): WBPaper00001357; WBPaper00060123; WBPaper00060815 | enriched, WBPaper00061340; WBPaper00065841

Genes expressed here: WBPaper00060123 (12):
ceh-100 ceh-18 ceh-21 ceh-38 ceh-39 ceh-41 ceh-44 ceh-58 ceh-74 ceh-82 ceh-88 ceh-89

Genes expressed here: enriched, WBPaper00061340 (269):
abts-1, acc-4, acp-7, acs-19, algn-10, arl-1, arr-1, atg-18, bed-3, C03A3.3, C04F12.7, C05E11.3, C08G9.1, C16C10.13, C18B2.4, C26B9.6, C30A5.10, C31H5.1, C31H5.5, C42C1.12, C43C3.4, C45G9.6, C46C11.3, C48B4.3, C48B4.9,
C49C3.15, C50F4.6, calf-1, cav-2, ceh-13, ceh-9, cepr-104.2, chl-1, cki-1, clr-1, cls-3, cog-1, col-61, col-8, cpr-8, ctbp-1, ctsa-1.1, cul-6, cwn-2, cylc-2, cysl-1, D2023.4, ddx-35, dlc-5, dlgr-1,
dos-1, dot-1.5, dsh-1, ebp-2, edc-3, EEED8.14, egl-21, egl-8, egrh-1, F11C3.1, F14D2.15, F15G9.5, F25D1.5, F26F12.3, F27C1.4, F27D4.7, F28H7.3, F30A10.12, F30F8.5, F33A8.7, F37D6.3, F37F2.2, F38A1.15, F38A1.9, F38B6.6,
F44D12.19, F44E2.10, F45E12.6, F46C5.7, F47G3.4, F48E8.8, F49F1.7, F52B10.3, F53C11.5, F53C3.4, F54F2.9, F55B11.4, F55C12.4, F56C4.4, F56F10.2, F58A3.4, F58E2.5, F59F5.5, far-1, far-2, fbxa-10, fbxa-38, fem-1, fhod-1, fip-2,
fipr-4, fmi-1, frpr-13, frpr-3, gcy-34, gen-1, ggtb-1, glb-13, gly-12, gnrr-1, gnrr-3, got-1.2, gpa-2, gpa-7, gpc-2, gpd-4, grl-27, gtf-2H3, haf-1, hil-7, his-37, his-41, hsf-1, ilkp-1, irld-23,
jkk-1, K01A12.2, K02D3.2, K05B2.2, K05C4.10, K08E7.6, K10G6.9, K12H6.9, kin-29, lec-3, lgc-38, lgc-40, lgc-57, lin-46, lin-5, lron-13, lsy-22, lys-4, M01H9.4, magu-3, marc-5, mbf-1, mboa-7, mct-4, mdl-1,
mec-10, mec-15, mec-17, mec-2, mec-3, mec-4, mec-9, met-2, mex-3, mif-4, mig-13, mina-1, mnm-2, mpst-1, mpz-5, mrps-14, msa-1, myo-2, nac-3, ncs-2, nhr-167, nhr-175, nhr-188, nhr-280, nhr-286,
nhr-61, nlp-81, nmur-1, nonu-1, nssp-24, nssp-3, nssp-41, oac-8, oga-1, otub-1, pag-3, pct-1, pdfr-1, pdha-1, pfn-1, plst-1, pop-1, ptps-1, pup-2, pxl-1, R01H10.4, R02D5.1, rab-19, rab-6.1, rev-1,
rhgf-2, ric-4, rig-3, rpn-8, sad-1, sbt-1, spas-1, spig-10, spig-15, spp-14, srg-4, srh-246, srv-4, ssq-2, swt-7, syd-1, T04C12.9, T10C6.7, T14B4.8, T16G12.1, T19C4.5, T23F2.4, T28D9.1, tbc-18, tbc-7,
tbca-1, tiam-1, tsp-20, ttr-3, txdc-9, uggt-2, ugt-21, ugt-50, unc-1, unc-115, unc-16, unc-24, unc-34, unc-76, W01D2.3, W06F12.3, W07G4.5, W08F4.3, wrk-1, Y105C5A.1, Y105C5B.20, Y106G6G.1, Y106G6G.4, Y10G11A.1, Y27F2A.6,
Y39E4B.6, Y44A6C.2, Y44E3A.1, Y49E10.16, Y54G2A.12, Y54G2A.26, Y55B1BR.6, Y62H9A.14, Y6B3B.7, Y72A10A.1, Y73F8A.5, ZC443.3, ZC449.8, zipt-17, ZK1307.9, ZK287.4, ZK666.14, ZK666.8, ZK686.5

Genes expressed here: enriched, WBPaper00061340; WBPaper00065841 (18):
- F01D5.8 (Serine aminopeptidase S33 domain-containing protein)
- zag-1 (Zinc finger E-box-binding homeobox protein zag-1)
- K09F6.9 (Major sperm protein)
- nssp-76 (Activin_recp domain-containing protein)
- F15G9.1 (Suppressor protein SRP40)
- F54F12.2 (DUF1980 domain-containing protein;PGG domain-containing protein)
- egl-5 (Homeobox protein egl-5)
- C15C8.5 (DUF7622 domain-containing protein)
- fbxa-137 (DUF38 domain-containing protein)
- efn-2 (Ephrin RBD domain-containing protein)
- Y47A7.2 (Venom polypeptide)
- oig-5 (Ig-like domain-containing protein)
- F10E7.9 (Amino acid permease/ SLC12A domain-containing protein)
- Y106G6G.2 (SEC7 domain-containing protein)
- pxn-1 (Peroxidasin homolog pxn-1)
- dma-1 (LRRCT domain-containing protein)
- mec-12 (Detyrosinated tubulin alpha-3 chain)
- gmeb-2 (SAND domain-containing protein)

Genes expressed here: enriched, WBPaper00065841 (168):
acr-12 acy-4 aqp-7 arrd-17 atln-2 B0563.6 B0563.7 bam-2 ben-1 blos-2 C08D8.7 C15B12.2 C17F3.3 C17F4.8 C17H12.10 C17H12.5 C25B8.8 C25H3.1 C30A5.16 C30A5.4 C49G7.12 C50F7.5 cab-1 cah-6 cal-2
cdk-14 ced-8 cest-19 chdp-1 clp-3 clp-4 cpna-5 D1081.4 D2023.3 dyf-7 EGAP1.1 egl-23 egl-46 eva-1 exc-9 exp-2 F09F9.5 F13D12.10 F14D7.4 F14F9.3 F20B6.4 F20D6.8 F29B9.5 F32A6.10 F35B12.10
F35H12.6 F36G3.3 F40A3.7 F45E1.1 F46B6.2 F46C5.2 F59B2.8 fer-1 fox-1 frpr-18 glb-6 glr-5 gpla-1 gpr-158 grl-8 grl-9 H04J21.1 H14E04.2 H16D19.4 H16D19.5 H16D19.7 H43I07.4 hhat-2 hst-3.2 hum-5
ida-1 igcm-2 ins-17 irk-1 K02D10.3 K08E4.2 K09F6.10 K09F6.13 K09F6.15 K10G9.2 let-756 lge-1 linc-10 M03B6.1 mop-25.3 mtq-2 nanp-1 nas-10 nekl-4 nep-16 nlp-20 nlp-45 nlp-79 nlp-9 nob-1
npr-4 nra-1 nssp-23 nssp-35 nssp-70 pde-1 pdf-1 pept-3 pssy-1 R05G6.1 R07B1.11 R07D5.2 R07E4.1 R10E11.5 rhgf-1 sbds-1 sem-4 smrd-1 snx-17 srab-14 stl-1 sto-2 sue-1 sup-1 sup-9
T02E9.5 T05C1.2 T09B9.5 T15B12.1 T19A5.3 T19C3.3 T24D5.2 T27A10.2 T27C10.8 tbx-2 try-16 tsp-7 twk-39 twk-48 twk-49 txt-13 unc-104 unc-33 unc-77 W01B11.1 W05E10.2 W05G11.8 W10C4.1 Y116F11A.6 Y38H6A.5
Y41C4A.32 Y43F4A.1 Y43F8B.11 Y48G8AR.2 Y54G11A.1 Y54G11A.19 Y54H5A.2 Y56A3A.41 Y57G11C.20 Y61A9LA.1 Y66C5A.1 Y73F8A.33 ZC581.9 ZK265.7 ZK353.10 ZK353.4 ZK813.4 znf-474

Structure: ALNL
Neuron associated with ALM
Identifier: WBbt:0003939
Parent terms: is a lumbar left ganglion neuron; is a ALN
